# hippocampus

Organism: Mus musculus
Source: TISSUES (Jensen lab), knowledge channel; confidence from 1 to 5
Aspect: BrendaTissueOBO

A curved elongated ridge that extends over the floor of the descending horn of each lateral ventricle of the brain and consists of gray matter covered on the ventricular surface with white matter; The hippocampus is a part of the temporal lobe, which has a well established role in learning, memory and emotion.

Genes annotated directly: confidence 4, UniProtKB-RC (164):
Limd2, Anks1b, Map2k1, Nmral1, Ppp1cc, Rpap2, Wdr1, Tpt1, Tuba3b, Tmod2, Arhgdia, Aspa, Cdc42, Ftl1, B4galt4, Hdhd2, Cops4, Cotl1, Hint1, Mapk8, Pcmt1, Hnrnpk, Steep1, Pfkp, Sh3bgrl2,
Ezr, Ddx3x, Pfn1, Phb1, Samm50, Coro1a, Acot7, Gabrg1, Rap1gds1, Tomm22, Gmps, Prdx1, Otub1, Snca, Me3, Fabp3, Psmd7, Ppp2r2a, Nars2, Scg5, Gdi2, Cmpk1, Rack1, Vps29, Dnaja1,
Myl12b, Tardbp, Taf1, Pdik1l, Ppp2cb, Atp5f1a, Bnip3l, Mpst, Srr, Capza2, Lynx1, Pfn2, Grb2, Mapk3, Cndp2, Gpd1l, Actr3, Dusp3, Psma1, Fth1, Fabp5, Dipk1a, Gm49909, Pnpo, Me1,
Ogt, Vma21, Ppa1, G6pdx, Septin2, Prps1, Clvs2, Akr1a1, Pnp, Ywhae, Aip, Phgdh, Gnb5, Rbbp9, Pdhb, Smg9, Capzb, Cryab, Ndufv2, Atp5mg, Eif5a, Mtch2, Arf2, Kmt5b, Fahd2a,
Atg2b, Park7, Pitpna, Rdx, Pdxp, Pea15a, Rab2a, Atp6v1f, Slc16a4, Mapk9, Dpysl4, Ncald, Htr1a, Lonp1, Ak1, Arpc5l, Rpsa, Pebp1, Dstn, Napb, Prps2, Sncb, Psmc2, Grhpr, Ppp1ca,
Psmd13, Cfl1, Klk8, Ppp1r7, Cab39, Stmn1, Scai, Pdxk, Hprt1, Pafah1b2, Tuba3a, Psmd11, Serpinb1a, Gars1, Ezh1, Etfa, Stip1, Tagln3, Mapk10, Cox6a1, Tubb2b, Ctps2, Erp29, Nefl, Hspa4l,
Nefm, Scrn1, Slc9d1, Ttyh1, Appl1, Mif, Sept2-2, Dnm1l, Rufy3, Atic, Slc5a7, Actr1b, Cops5, Hspa9

Identifier: BTO:0000601
Parent terms: part of limbic system; part of temporal lobe
